Organism: Arabidopsis thaliana
Source: Gene Ontology annotations
Aspect: molecular function
Evidence codes: IPI physical interaction

Genes annotated directly (14):
- AT1G29630 (5'-3' exonuclease family protein): enables, IPI with SUMO1 PMID:24255109
- AT1G66650 (Protein with RING/U-box and TRAF-like domain): enables, IPI with SUMO1 PMID:24255109
- AT1G67180 (zinc finger (C3HC4-type RING finger) family protein / BRCT domain-containing protein): enables, IPI with SUMO1 PMID:24255109
- AT2G44410 (RING/U-box superfamily protein): enables, IPI with SUMO1 PMID:24255109
- AT3G07200 (RING/U-box superfamily protein): enables, IPI with SUMO1 PMID:24255109
- AT5G04460 (RING/U-box superfamily protein): enables, IPI with SUMO1 PMID:24255109
- AT5G48655 (RING/U-box superfamily protein): enables, IPI with SUMO1 PMID:24255109
- CMT2 (chromomethylase 2): enables, IPI with SUMO1 PMID:24255109
- DME (HhH-GPD base excision DNA repair family protein): enables, IPI with SUMO1 PMID:24255109
- EFS (histone-lysine N-methyltransferase): enables, IPI with SUMO1 PMID:24255109
- MOM (ATP-dependent helicase family protein): enables, IPI with SUMO1 PMID:24255109
- PKDM7D (Transcription factor jumonji (jmj) family protein / zinc finger (C5HC2 type) family protein): enables, IPI with SUMO1 PMID:24255109
- SCE1: enables, IPI with SUMO1 PMID:24255109
- SIZ1 (DNA-binding protein with MIZ/SP-RING zinc finger, PHD-finger and SAP domain-containing protein): enables, IPI with SUMO1 PMID:24255109

GO term: SUMO binding
Binding to the small ubiquitin-like protein SUMO.
Identifier: GO:0032183
Parent terms: is a ubiquitin-like protein binding
